Organism: Canis lupus familiaris
Source: Gene Ontology annotations
Aspect: biological process
Evidence codes: IEA electronic annotation

Genes annotated directly (1):
- PTPN3 (protein tyrosine phosphatase non-receptor type 3): involved in, IEA

Further genes annotated to more specific terms (2):
- SLMAP (sarcolemma associated protein)
- CAV3 (caveolin 3)

GO term: regulation of membrane depolarization during action potential
Any process that modulates the rate, frequency or extent of membrane depolarization during an action potential. Membrane depolarization is the process in which membrane potential changes in the depolarizing direction from the resting potential.
Identifier: GO:0098902
Parent terms: is a regulation of membrane depolarization
Regulates: regulates membrane depolarization during action potential
Child terms with annotated genes: regulation of membrane depolarization during cardiac muscle cell action potential (2)
